negative regulation of clathrin-dependent endocytosis
Rattus norvegicus, Gene Ontology annotations

Any process that stops, prevents or reduces the frequency, rate or extent of clathrin-mediated endocytosis.

Identifier: GO:1900186
Synonyms: down regulation of clathrin coated pit-dependent endocytosis; down regulation of clathrin-dependent endocytosis; down regulation of clathrin-mediated endocytosis; down-regulation of clathrin coated pit-dependent endocytosis; down-regulation of clathrin-dependent endocytosis; down-regulation of clathrin-mediated endocytosis
Parent terms: is a negative regulation of receptor-mediated endocytosis; is a regulation of clathrin-dependent endocytosis
Regulates: negatively regulates clathrin-dependent endocytosis
Aspect: biological process
Evidence codes: IBA biological aspect of ancestor; IEA electronic annotation; IMP mutant phenotype; ISO sequence orthology; ISS sequence or structural similarity

Genes annotated directly (5):
- Neu3 (neuraminidase 3): involved in, ISO
- Sh3gl3 (SH3 domain containing GRB2 like 3, endophilin A3): involved in, IMP PMID:15066995
- Syt11 (synaptotagmin 11): involved in, IMP (occurs in neuron; occurs in dorsal root ganglion) PMID:26589353
- Ubqln2 (ubiquilin 2): involved in, IEA; ISO
- Unc119 (unc-119 lipid binding chaperone): involved in, ISS; IBA; IEA; ISO
